positive regulation of fibroblast proliferation (GO:0048146)
Mus musculus, miEAA, GO Annotations mature

microRNAs (3):
- mmu-miR-17-3p
- mmu-miR-34a-5p
- mmu-miR-155-5p
